Organism: Danio rerio
Source: Alliance of Genome Resources disease annotations
Evidence codes: IEA electronic annotation

Associated genes (2):
- orai1b (ORAI calcium release-activated calcium modulator 1b): implicated via orthology, IEA based on ORAI1 (Hsa), Orai1 (Mmu)
- orai1a (ORAI calcium release-activated calcium modulator 1a): implicated via orthology, IEA based on ORAI1 (Hsa), Orai1 (Mmu)

Disease: tubular aggregate myopathy 2
A myopathy that is characterized by the presence of tubular aggregates in myofibrils and has material basis in heterozygous mutation in the ORAI1 gene on chromosome 12q24.
Identifier: DOID:0080686
Synonyms: TAM2
Parent terms: is a autosomal dominant disease; is a Tubular Aggregate Myopathies
